Organism: Caenorhabditis elegans
Source: WormEnrichr library Anatomic Associations WormBase 2018
Set type: genes associated with an anatomical structure

Genes (47):
fax-1, arrd-4, ace-4, acc-2, flp-10, unc-86, flp-21, top-1, unc-17, flp-19, nphp-1, flp-11, cam-1, npr-1, mnm-2, ins-7, ncx-5, dyf-11, cho-1, gcy-25, pef-1, ace-3, gcy-1, gcy-35, clc-6,
unc-47, egl-13, ins-4, eol-1, dop-6, rig-6, ins-3, tmc-1, dop-5, flp-8, egl-2, gcy-32, gpa-8, pdl-1, pdfr-1, sra-10, dkf-2, Y55D5A.1, glb-5, nphp-4, rig-4, gcy-33

Set: URXR(WBbt:0004926)
